Organism: Pseudomonas aeruginosa PAO1
Source: Gene Ontology annotations
Aspect: molecular function
Evidence codes: IBA biological aspect of ancestor; IEA electronic annotation

Genes annotated directly (2):
- argS: enables, IEA; IBA
- glyS: enables, IEA

GO term: arginine-tRNA ligase activity
Catalysis of the reaction: ATP + L-arginine + tRNA(Arg) = AMP + diphosphate + L-arginyl-tRNA(Arg).
Identifier: GO:0004814
Synonyms: arginyl-tRNA synthetase activity
Parent terms: is a aminoacyl-tRNA ligase activity
